# rhabdoid tumor predisposition syndrome 2

Organism: Mus musculus
Source: Alliance of Genome Resources disease annotations
Evidence codes: IEA electronic annotation

A rhabdoid tumor predisposition syndrome that has material basis in heterozygous germline mutation in the SMARCA4 gene on chromosome 19p13.

Associated genes (1):
- Smarca4 (SWI/SNF related, matrix associated, actin dependent regulator of chromatin, subfamily a, member 4): implicated via orthology, IEA based on SMARCA4 (Hsa)

Identifier: DOID:0060997
Synonyms: RTPS2
Parent terms: is a rhabdoid tumor predisposition syndrome
